Organism: Macaca mulatta
Source: Gene Ontology annotations
Aspect: biological process
Evidence codes: IEA electronic annotation

Genes annotated directly (1):
- FOXD1 (forkhead box D1): involved in, IEA

Further genes annotated to more specific terms (1):
BMP7

GO term: nephrogenic mesenchyme development
The biological process whose specific outcome is the progression of a nephrogenic mesenchyme from an initial condition to its mature state. This process begins with the formation of nephrogenic mesenchyme and ends with the mature structure. Nephrogenic mesenchyme is the tissue made up of loosely connected mesenchymal cells in the nephron.
Identifier: GO:0072076
Parent terms: is a kidney mesenchyme development; part of nephron development
Child terms with annotated genes: nephrogenic mesenchyme morphogenesis (1)
